Nr3c2 (nuclear receptor subfamily 3, group C, member 2)
Mus musculus, DoRothEA, low-confidence levels D and E

Confidence scale: A (highest, curated) to E (lowest, predicted from motifs or co-expression)

Confidence E, negative mode of regulation (2):
- Atp1b1 (ATPase, Na+/K+ transporting, beta 1 polypeptide)
- Cabin1 (calcineurin binding protein 1)

Confidence E, positive mode of regulation (855):
2900026A02Rik, 6430571L13Rik, Aacs, Abca8b, Abcf2, Abhd10, Acadsb, Acat1, Acbd4, Acox3, Adam22, Adam7, Adamtsl3, Adcy5, Add1, Add3, Adgra3, Adgrl2, Adgrl3, Adss1, Ago3, Ahcyl2, Aig1, Akap1, Akap19,
Akap6, Akap9, Alcam, Aldh1a1, Aldh1a7, Amacr, Amn1, Amot, Ankar, Ankmy2, Ankrd53, Ankrd6, Anxa4, Ap2s1, Ap4s1, Apba1, Aplf, Apod, App, Arhgap12, Arhgap44, Arhgef28, Arhgef37, Arhgef4, Arhgef6,
Ark2c, Armc8, Armcx1, Armh4, Arpc5l, Arpin, Asap2, Asxl3, Atg4b, Atp10a, Atp1b2, Atp2b4, Atp6v0d1, Atp7b, Atp8a1, Atp8b1, Atp9a, Atrnl1, Atrx, B3galnt1, B4gat1, Bak1, Bbs2, Bbx, Bcam,
Bckdhb, Bcl2, Bcl7a, Bdkrb2, Bend5, Best3, Bhlhb9, Bhlhe41, Bicral, Birc5, Bkgd, Bltp1, Bmp1, Bmpr1a, Bod1, Bop1, Bptf, Brd4, Brd8, Brd8dc, Brinp1, Btd, C130074G19Rik, C1qb, C1qtnf7,
C1ra, C1rb, Caps2, Casd1, Cask, Cat, Cav2, Cavin2, Cc2d2a, Ccdc171, Ccdc85a, Ccn5, Ccnl2, Ccr5, Ccr6, Ccser1, Cd160, Cd163, Cd2ap, Cd40, Cdc14a, Cdc50b, Cdca7l, Cdk14, Cdk16,
Cdkn1b, Cds2, Cep120, Cep192, Cep63, Cep68, Ch25h, Chadl, Chd6, Chic1, Chml, Chst7, Ciao3, Ciapin1, Ciart, Cimip2b, Clasp2, Clcn4, Clec5a, Clybl, Cmbl, Cmtm4, Cnksr2, Cnnm2, Cnnm3,
Cnnm4, Cnot12, Cog1, Comt, Coq7, Coro2a, Coro2b, Cpeb1, Cpeb3, Cped1, Cpne3, Crb2, Creb3l4, Cry2, Csmd1, Csrnp3, Csrp1, Ctps2, Ctse, Ctso, Cul7, Cwf19l2, Cxxc4, Cybrd1, Cyp27a1,
Cyp39a1, Cyp4a10, Cyp4a30b, Cyp4a31, Cyp4a32, Cyp4f18, Cyp4v3, Cyren, Dach1, Dbp, Ddhd2, Ddx60, Dennd1b, Dennd5b, Deptor, Det1, Dhfr, Dip2c, Dlx5, Dmd, Dnm3, Dock7, Dot1l, Dph2, Dqx1,
Dusp19, Dyrk2, Dzip3, E2f3, Ece2, Eda, Eef2k, Egfl7, Egfr, Ehbp1, Eif3b, Eif4e3, Eif4ebp1, Eif4g1, Eif5a, Elk1, Enam, Endou, Eno1, Eno1b, Enpp5, Epb41l1, Epc2, Epdr1, Epha4,
Ephx2, Eppin, Erc1, Erlin2, Ermp1, Esrrg, Etv1, Eva1a, Eva1c, Evc, Exoc4, Exoc6b, Exoc7, Fah, Fam107a, Fam117a, Fam117b, Fam13a, Fam13c, Fam149a, Fam161b, Fam184a, Fam20c, Fam227b, Fam8a1,
Fat1, Fbxl17, Fbxl7, Fbxo21, Fbxo34, Fgf23, Fkbp11, Fn3k, Fndc4, Foxp2, Foxred2, Fpgs, Frk, Frmd3, Fry, Fto, Fuca1, Fyco1, Fzd1, Gab1, Gabrb2, Galm, Garnl3, Gart, Gatm,
Gckr, Get1, Ggct, Gh, Gimap8, Gipc2, Gkap1, Glrx, Glul, Gnpda1, Gnptab, Golim4, Gpatch4, Gpc1, Gpc4, Gpd1l, Gpld1, Gprasp2, Gramd2b, Grid1, Grin2a, Gsdmd, Gsg1, Gstm4, Gtpbp4,
Gucy1a1, Gulp1, Gypc, H1f3, Hcls1, Hdac7, Helz, Herc1, Herc6, Herpud2, Hey2, Hibadh, Hibch, Hint3, Hlf, Hltf, Hmgcll1, Hnrnpab, Hnrnpf, Hnrnph1, Hnrnpll, Hormad2, Hs3st4, Hsdl1, Hspg2,
Ids, Ifih1, Ifit2, Ifitm1, Ifitm2, Ifitm3, Ifitm6, Ifitm7, Ifna1, Ifna11, Ifna12, Ifna13, Ifna14, Ifna15, Ifna16, Ifna2, Ifna4, Ifna5, Ifna6, Ifna7, Ifna9, Ifnab, Ifrd2, Igf1, Igsf11,
Ints3, Ipo4, Ipp, Iqck, Irak1, Irak1bp1, Irs1, Isg20, Itfg1, Itga6, Itm2b, Itsn1, Ivd, Jam2, Kank4, Kat2b, Kat6b, Kat7, Kbtbd3, Kcna5, Kcnh8, Kcnq4, Kidins220, Kif13a, Kitl,
Klc4, Klf12, Klf3, Klhdc1, Klhdc2, Klhl13, Klhl23, Klhl25, Klhl32, Klhl33, Klhl7, Krtap10-10, Krtap10-4, Krtap5-2, Krtap9-5, Lama3, Lancl1, Lcn2, Lcn9, Letm1, Lgr4, Limch1, Lmbrd1, Lmo7, Lnx1,
Lnx2, Lpcat2, Lpo, Lrba, Lrig3, Lrp5, Lrp6, Lrrc59, Lrrcc1, Ly6g5b, Lyrm7, Lzts3, Macrod2, Mad2l2, Maged2, Magee1, Magi1, Magi2, Magi3, Maml2, Maml3, Manba, Mansc1, Map2, Map3k5,
Map3k6, Mapk9, Mapre2, Marchf8, Mat2b, Matk, Matn3, Mb21d2, Mbd5, Mblac2, Med29, Mef2c, Meox2, Mettl15, Mettl25, Mfap4, Mical2, Micu1, Micu3, Mindy1, Mis18bp1, Mllt3, Mmp19, Mms22l, Mocos,
Mpp7, Mpped2, Mro, Mrpl4, Mrps12, Msc, Msh3, Mt2, Mta3, Mtarc2, Mtch1, Mtmr10, Mvb12b, Mx1, Mx2, Mynn, Myo5b, Myo9a, Myrip, Naa10, Naaladl2, Nadk, Nalcn, Nap1l2, Nap1l3,
Nbea, Nbr1, Nckap5, Ncln, Ncoa1, Ncoa2, Ncor1, Ndnf, Ndrg2, Ndrg3, Nectin3, Neo1, Net1, Neu4, Nfe2l1, Nfia, Nfix, Nme5, Nmnat3, Nmt2, Nnmt, Nol3, Nop56, Nos1ap, Npy1r,
Nr1d2, Nr3c1, Ntn4, Ntpcr, Nucks1, Nudt12, Nudt7, Oca2, Odad2, Olfml2a, Ophn1, Or13c9, Ormdl2, Osbpl1a, Otud1, Oxr1, Pa2g4, Pacsin2, Paip2b, Pak1, Pals1, Paqr8, Parm1, Patj, Pbx1,
Pbx3, Pbxip1, Pcca, Pcdha11, Pcdha4, Pcyox1, Pde11a, Pde1c, Pde5a, Pde9a, Pdgfc, Pdk2, Pdzrn4, Pecr, Peg10, Pex19, Pex7, Pgm5, Pgr, Phc2, Phf19, Phf20, Phf3, Phkb, Phlpp1,
Phyh, Pik3cb, Pip4k2c, Pip5k1b, Pja2, Pla2g5, Plcb1, Plcb4, Plcl1, Pld1, Plec, Plekha5, Plekhm3, Plk2, Pnma8a, Pnp, Pnp2, Polr3h, Por, Ppan, Ppargc1a, Ppil6, Ppm1a, Ppm1h, Ppp1r21,
Ppp1r9a, Ppp2r2a, Ppp2r2c, Ppp2r5a, Ppp2r5c, Ppp3cb, Ppp4c, Prickle1, Prkacb, Prkg2, Prkn, Prop1, Prrg1, Prune1, Psd3, Psip1, Psmd13, Ptch1, Pter, Ptgr2, Ptk2, Ptk7, Ptpn1, Ptpn21, Ptpn4,
Ptprj, Ptprk, Ptrh2, Ptx3, Pus1, Pvrig, Qtman, Rab30, Rab3a, Rab9b, Rabgap1l, Rad51b, Rad52, Ralgps1, Rapgef2, Rarb, Rasa1, Rassf9, Raver2, Rbfox2, Rbm43, Rcn1, Rerg, Retnla, Retnlb,
Retnlg, Rgn, Rgs22, Rhobtb2, Rmnd1, Rnf128, Rnf130, Rnf150, Rnf170, Rnf180, Rnf182, Rnf38, Rnf41, Rogdi, Rpap1, Rprd2, Rps6ka5, Rps6ka6, Rps9, Rragd, Rrs1, Rsad2, Rsph3a, Rsph3b, Rsrc1,
Samd12, Satb1, Sav1, Scamp1, Scaper, Scin, Scnn1a, Scp2, Sdc2, Sdhd, Sec22b, Sec61a1, Secisbp2l, Selenbp1, Selenbp2, Selenop, Sema3c, Sema3d, Sema6d, Senp7, Serpina3a, Serpina3b, Serpina3c, Serpina3f, Serpina3g,
Serpina3i, Serpina3j, Serpina3k, Serpina3m, Serpina3n, Serpini1, Sesn3, Setd1b, Sfmbt1, Sfxn5, Sgce, Sgsm1, Sh3bp5, Sh3gl1, Sh3rf1, Shc1, Shroom3, Siglece, Sipa1l1, Sirt3, Sla, Slain1, Slamf8, Slc11a1, Slc16a3,
Slc17a5, Slc17a9, Slc22a14, Slc25a40, Slc35a3, Slc35g1, Slc38a11, Slc39a13, Slc40a1, Slc41a2, Slc41a3, Slc4a4, Slc60a1, Slc7a2, Slc9a2, Smarca2, Smim8, Smox, Snai2, Socs6, Sorbs2, Sorl1, Sostdc1, Sox5, Sox6,
Sp2, Sp4, Spag16, Spata13, Spats1, Spef2, Spin1, Spmip4, Spred3, Sptb, Srm, Ssbp2, Sspn, St7, Stox2, Stpg1, Stpg3, Stx17, Suclg2, Surf4, Syde2, Syne1, Synj2bp, Syt6, Tacc1,
Taok3, Tapt1, Tbc1d24, Tbc1d4, Tbc1d5, Tbx22, Tcaf1, Tcea3, Tcf4, Tcf7l2, Tcp11l1, Tdrd3, Terf1, Tesk2, Tex15, Tex55, Tfdp2, Tg, Tgm1, Thap4, Thoc1, Thrb, Timp1, Tjp1, Tk2,
Tlcd4, Tlr3, Tmcc3, Tmem150a, Tmem165, Tmem200a, Tmem245, Tmem25, Tmlhe, Tmprss3, Tmsb10, Tnfsf13, Tns2, Tob1, Tomm40, Tomm40l, Tox, Tpd52, Tprg1l, Traf3ip2, Trak1, Trim2, Triqk, Trmt44, Trpc1,
Tshz1, Tspan12, Tspan3, Ttc28, Tusc3, Txndc16, Uaca, Ubash3b, Uck2, Ufsp2, Umad1, Unc5c, Uqcc1, Usp30, Usp51, Utrn, Uvssa, Vma22, Vsig10, Vwa8, Wasl, Wdr31, Wdr48, Wdr77, Wdsub1,
Wfs1, Whr1, Wnk2, Xk, Yars1, Ykt6, Zbtb10, Zbtb4, Zc3h12b, Zc3h6, Zcwpw2, Zdhhc15, Zdhhc4, Zfp148, Zfp287, Zfp384, Zfp385c, Zfp488, Zfp521, Zfp558, Zfp618, Zfp687, Zfp704, Zfp711, Zfp827,
Zfp9, Zfpm2, Zkscan2, Zmynd11, Zswim5
